Organism: Mus musculus
Source: MSigDB 2026.2.Mm, Mammalian Phenotype Ontology

Members (7):
Cux1, Dsg4, Eda, Edar, Edaradd, Fgf20, Traf6

Set: MP_ABSENT_GUARD_HAIR
absence of the long, straight truncal hairs that contain two air cells in the medulla
Exact source: MP:0006365
